cerebellum development
Canis lupus familiaris, Gene Ontology annotations

The process whose specific outcome is the progression of the cerebellum over time, from its formation to the mature structure. The cerebellum is the portion of the brain in the back of the head between the cerebrum and the pons. In mice, the cerebellum controls balance for walking and standing, modulates the force and range of movement and is involved in the learning of motor skills.

Identifier: GO:0021549
Parent terms: is a animal gross anatomical part developmental process; part of metencephalon development
Child terms with annotated genes: cerebellum morphogenesis (13); cerebellum maturation (1); cerebellar cortex development (21); cerebellum vasculature morphogenesis (1)
Aspect: biological process
Evidence codes: IEA electronic annotation

Genes annotated directly: involved in, IEA (8):
- CEND1 (cell cycle exit and neuronal differentiation 1)
- EN1 (engrailed homeobox 1)
- FAIM2 (Fas apoptotic inhibitory molecule 2)
- HAP1 (huntingtin associated protein 1)
- PTF1A (pancreas associated transcription factor 1a)
- SEMA4C (semaphorin 4C)
- TTBK2 (tau tubulin kinase 2)
- WNT1 (Wnt family member 1)

Further genes annotated to more specific terms (19):
- HSPA5 (heat shock protein family A (Hsp70) member 5)
- PROX1 (prospero homeobox 1)
- OPHN1 (oligophrenin 1)
- SEZ6L (seizure related 6 homolog like)
- TRNP1 (TMF1 regulated nuclear protein 1)
- SEZ6 (seizure related 6 homolog)
- OGDH (oxoglutarate dehydrogenase)
- UQCRQ (ubiquinol-cytochrome c reductase complex III subunit VII)
- ZNF365 (zinc finger protein 365)
- KIF14 (kinesin family member 14)
- FZD4 (frizzled class receptor 4)
- NEUROD2 (neuronal differentiation 2)
- GRID2 (glutamate ionotropic receptor delta type subunit 2)
- FOXP2 (forkhead box P2)
- WHRN (whirlin)
- CBLN1 (cerebellin 1 precursor)
- CLP1 (cleavage factor polyribonucleotide kinase subunit 1)
- SEZ6L2 (seizure related 6 homolog like 2)
- NAV2 (neuron navigator 2)
